# response to zinc ion

Organism: Homo sapiens
Source: Harmonizome dataset GO Biological Process Annotations 2025
Set type: biological process
Association: gene-biological process associations from curated gene annotations
Measurement: association by literature curation

Any process that results in a change in state or activity of a cell or an organism (in terms of movement, secretion, enzyme production, gene expression, etc.) as a result of a zinc ion stimulus. (Gene Ontology, GO_0010043)

Genes (29):
- HAAO (3-hydroxyanthranilate 3,4-dioxygenase)
- MT3 (metallothionein 3)
- D2HGDH (D-2-hydroxyglutarate dehydrogenase)
- GLRA1 (glycine receptor alpha 1)
- GLRA2 (glycine receptor alpha 2)
- MT1X (metallothionein 1X)
- MT1HL1 (metallothionein 1H like 1)
- ATP13A2 (ATPase cation transporting 13A2)
- MT1F (metallothionein 1F)
- MT1A (metallothionein 1A)
- SLC30A3 (solute carrier family 30 member 3)
- SLC30A8 (solute carrier family 30 member 8)
- CNRIP1 (cannabinoid receptor interacting protein 1)
- MT1H (metallothionein 1H)
- SLC30A4 (solute carrier family 30 member 4)
- MYCBP2 (MYC binding protein 2)
- HVCN1 (hydrogen voltage gated channel 1)
- ZACN (zinc activated ion channel)
- MT1M (metallothionein 1M)
- MT1B (metallothionein 1B)
- SLC30A5 (solute carrier family 30 member 5)
- KHK (ketohexokinase)
- MT1G (metallothionein 1G)
- ZNF658 (zinc finger protein 658)
- MT1E (metallothionein 1E)
- P2RX4 (purinergic receptor P2X 4)
- MT2A (metallothionein 2A)
- SLC30A2 (solute carrier family 30 member 2)
- MT4 (metallothionein 4)

Link: http://amigo.geneontology.org/amigo/term/GO:0010043
